GO term: negative regulation of male mating behavior
Species: Mus musculus
Database: Gene Ontology annotations
Description: Any process that stops, prevents or reduces the frequency, rate or extent of male mating behavior.
Identifier: GO:1902436
Synonyms: down regulation of male mating behavior; down-regulation of male mating behavior; downregulation of male mating behavior
Parent terms: is a negative regulation of behavior; is a regulation of male mating behavior; is a negative regulation of reproductive process
Regulates: negatively regulates male mating behavior
Aspect: biological process
Evidence codes: IDA direct assay; IGI genetic interaction

Genes annotated directly (2):
- Esp22 (exocrine gland secreted peptide 22): acts upstream of or within, IGI with Trpc2 PMID:24089208 | involved in, IDA PMID:24089208
- Trpc2 (transient receptor potential cation channel, subfamily C, member 2): acts upstream of or within, IGI with Esp22 PMID:24089208
